Organism: Canis lupus familiaris
Source: Gene Ontology annotations
Aspect: molecular function
Evidence codes: IBA biological aspect of ancestor; IDA direct assay; IEA electronic annotation; ISA sequence alignment

Genes annotated directly (2):
- KCNMA1: enables, IDA PMID:8897882; IEA; ISA PMID:8973172
- PKD2L1 (polycystin 2 like 1, transient receptor potential cation channel): enables, IBA; IEA

Genes annotated directly: enables, IEA (9):
KCNK18 KCNMB1 KCNMB2 KCNMB3 KCNMB4 KCNN1 KCNN2 KCNN3 KCNN4

GO term: calcium-activated potassium channel activity
Enables the transmembrane transfer of a potassium cation by a channel that opens when a calcium cation has been bound by the channel complex or one of its constituent parts.
Identifier: GO:0015269
Parent terms: is a calcium-activated cation channel activity; is a potassium channel activity
Child terms with annotated genes: small conductance calcium-activated potassium channel activity (4); intermediate conductance calcium-activated potassium channel activity (1); large conductance calcium-activated potassium channel activity (1)
